Organism: Homo sapiens
Source: DSigDB
Evidence: text mining of abstracts

Genes named with it (1):
- HMOX1 (heme oxygenase 1): PMID 20471460, 21238556, 21238556, 22848562, 22848562

Compound: CROTONALDEHYDE
